Cell type: Luminal cells, Prostate
Species: Mus musculus
Database: singleCellBase
Papers: Single-cell transcriptomics identifies a distinct luminal progenitor cell type in distal prostate invagination tips
Tissue: Prostate

Markers, PMID 32807988 (2):
- Krt18 (keratin 18)
- Ck8

Markers, PMID 32807988 (2):
Ck8, Krt18

Markers, PMID 32807988 (2):
Ck8, Krt18
